Cell type: Long-term hematopoietic stem cell, Bone marrow
Species: Mus musculus
Database: CellMarker 2.0
Cell Ontology: CL:0002034
Papers: A single-cell resolution map of mouse hematopoietic stem and progenitor cell differentiation. Blood 2016 (PMID 27365425)
Tissue: Bone marrow
Condition: normal

Marker genes (10):
- Cish (cytokine inducible SH2-containing protein): single-cell sequencing (PMID 27365425)
- Esam (endothelial cell-specific adhesion molecule): single-cell sequencing (PMID 27365425)
- F11r (F11 receptor): single-cell sequencing (PMID 27365425)
- Mmrn1 (multimerin 1): single-cell sequencing (PMID 27365425)
- Procr (protein C receptor, endothelial): single-cell sequencing (PMID 27365425)
- Scarf1 (scavenger receptor class F, member 1): single-cell sequencing (PMID 27365425)
- Tgm2 (transglutaminase 2, C polypeptide): single-cell sequencing (PMID 27365425)
- Tie1 (tyrosine kinase with immunoglobulin-like and EGF-like domains 1): single-cell sequencing (PMID 27365425)
- Tinagl1 (tubulointerstitial nephritis antigen-like 1): single-cell sequencing (PMID 27365425)
- Trpc6 (transient receptor potential cation channel, subfamily C, member 6): single-cell sequencing (PMID 27365425)
